regulation of establishment of planar polarity
Sus scrofa, Gene Ontology annotations

Any process that modulates the rate, frequency or extent of the establishment of planar polarity, the coordinated organization of groups of cells in a tissue, such that they all orient to similar coordinates.

Identifier: GO:0090175
Parent terms: is a regulation of animal organ morphogenesis
Regulates: regulates establishment of planar polarity
Aspect: biological process
Evidence codes: IEA electronic annotation

Genes annotated directly (1):
- PKHD1 (PKHD1 ciliary IPT domain containing fibrocystin/polyductin): involved in, IEA
